Organism: Rattus norvegicus
Source: Gene Ontology annotations
Aspect: molecular function
Evidence codes: IBA biological aspect of ancestor; IDA direct assay; IEA electronic annotation; IMP mutant phenotype; ISO sequence orthology; ISS sequence or structural similarity

Genes annotated directly (2):
- AABR07054614.1: enables, IEA
- Ptgis: enables, IMP PMID:10359560; IDA PMID:16094316; IEA; ISS; 2 more

GO term: prostaglandin-I synthase activity
Catalysis of the reaction: prostaglandin H(2) = prostaglandin I(2).
Identifier: GO:0008116
Parent terms: is a intramolecular oxidoreductase activity
